histone H3K18ub reader activity
Mus musculus, Gene Ontology annotations

A histone reader that recognizes a histone H3 ubiquitinated at lysine 18.

Identifier: GO:0140254
Parent terms: is a histone H3 reader activity
Aspect: molecular function
Evidence codes: IDA direct assay; IEA electronic annotation; ISO sequence orthology

Genes annotated directly (1):
- Dnmt1 (DNA methyltransferase 1): enables, IDA PMID:26065575; IDA (occurs in heterochromatin) PMID:29053958; IEA; ISO
